Complement factor H (CFH)
Therapeutic Target Database, clinical trial target

Gene: CFH
Synonyms: HF2; HF1; HF; H factor 1
Function: Glycoprotein that plays an essential role in maintaining a well-balanced immune response by modulating complement activation. Acts as a soluble inhibitor of complement, where its binding to self markers such as glycan structures prevents complement activation and amplification on cell surfaces. Accelerates the decay of the complement alternative pathway (AP) C3 convertase C3bBb, thus preventing local formation of more C3b, the central player of the complement amplification loop. As a cofactor of the serine protease factor I, CFH also regulates proteolytic degradation of already-deposited C3b. In addition, mediates several cellular responses through interaction with specific receptors. For example, interacts with CR3/ITGAM receptor and thereby mediates the adhesion of human neutrophils to different pathogens. In turn, these pathogens are phagocytosed and destroyed.

Drugs by highest clinical status
Approved: Trumenba
Phase 1: GT103; TT-30 (modulator)
